Organism: Homo sapiens
Source: Rat Genome Database disease ontology annotations
Evidence codes: IEP expression pattern

Genes annotated directly (2):
- TOP2A (DNA topoisomerase II alpha): susceptibility, IEP PMID:26617887
- PCDH1 (protocadherin 1): disease progression, IEP PMID:39047401

Disease: brain metastasis
This disease involves transfer of a neoplasm from its primary site to the brain.
Identifier: DOID:9009409
Synonyms: BM; brain metastases; metastatic brain disease
Parent terms: is a brain cancer; is a Neoplasm Metastasis
